Organism: Sus scrofa
Source: Gene Ontology annotations
Aspect: cellular component
Evidence codes: IBA biological aspect of ancestor; IEA electronic annotation; ISS sequence or structural similarity

Genes annotated directly (2):
- CCT3 (chaperonin containing TCP1 subunit 3): part of, IBA; IEA; ISS
- CCT6: part of, ISS; IEA

Genes annotated directly: part of, IBA; IEA (7):
- A0A287BJA2
- CCT4 (chaperonin containing TCP1 subunit 4)
- CCT6A (chaperonin containing TCP1 subunit 6A)
- CCT6B (chaperonin containing TCP1 subunit 6B)
- CCT7 (chaperonin containing TCP1 subunit 7)
- CCT8L2 (chaperonin containing TCP1 subunit 8 like 2)
- TCP1

Genes annotated directly: part of, IEA (7):
- CCT2 (chaperonin containing TCP1 subunit 2)
- CCT8 (chaperonin containing TCP1 subunit 8)
- BBS10 (Bardet-Biedl syndrome 10)
- HSPD1 (heat shock protein family D (Hsp60) member 1)
- CCT5 (chaperonin containing TCP1 subunit 5)
- BBS12 (Bardet-Biedl syndrome 12)
- MKKS (MKKS centrosomal shuttling protein)

GO term: chaperonin-containing T-complex
A multisubunit ring-shaped complex that mediates protein folding in the cytosol without a cofactor.
Identifier: GO:0005832
Synonyms: CCT particle; TriC
Parent terms: is a protein folding chaperone complex; part of cytosol
